# hsa-miR-512-3p

Organism: Homo sapiens
Source: Harmonizome dataset TargetScan Predicted Nonconserved microRNA Targets
Set type: microRNA
Association: target gene-microRNA associations predicted using nonconserved miRNA seed sequences
Measurement: association by computational motif search

Genes (455):
IVNS1ABP DOCK3 HPRT1 KLF7 KDM4E AKAP10 SMN2 AR DERA CYP11B2 RNF17 GIPC2 SPMIP4 LRBA C6orf15 SMN1 CYSTM1 FUT1 KRTAP5-9 AKTIP SYT9 ZFYVE16 YPEL5 USP3 BOC
ERAP1 HDAC9 JMJD1C PRKAR2A UBE2G2 AADACL4 ZNF12 ST8SIA2 AGTR2 NLRP1 CYP2U1 AP1S3 OGA F13A1 KMO ZNF618 PTGFR FAM221B PAPPA2 SPATA6L EDA2R RTN3 SON CST9L FGF13
COQ10B WFDC5 PLPP5 DDI1 GOLGA6L6 MKLN1 ANKDD1A DHX40 RAB3B FAT2 NBPF11 TTC23 GOLGA6L1 SHC4 UBE3B LRRC8B WDR43 CLPTM1 BCL2L15 SSX4B ZNF711 MIR646HG HTR2A PDE4DIP SSX7
DYRK2 MFN2 SDC4 CENPN CORO2A ZNF441 PSMF1 MYO1A TCL1A KAZN PRKRA SSX4 TMCO6 GAS2 IFT20 GLTP AUNIP TRIM66 TRAK1 BICD2 HLA-DOA DST SNRNP200 C18orf32 CA13
ANAPC13 PCDHAC2 PCDHAC1 WDR5B RPL17-C18orf32 SERPINB5 PCDHA7 CCSAP MAPK1IP1L PCDHA11 PCDHA10 PTPN18 NEUROD6 ZNF480 EEF1AKMT3 ZNF830 LVRN TRAPPC2 PTPRG PCDHA9 MYO1H PCDHA8 PCDHA5 PCDHA4 CAT
FOXI1 HGC6.3 PCDHA13 CASP10 DYRK4 ZNF208 PCDHA2 PCDHA3 FGL2 ZIM3 CTC1 HLA-DPB1 PCDHA12 KSR2 PCDHA1 PCDHA6 MAGEH1 PRCD MBNL2 TNFRSF10B DCX EPHA5 FAM111B TCF3 SI
PRR15 SNIP1 ZNF568 POLK REEP6 RBM44 ALDOB WASL SMNDC1 RTN4IP1 LOC100507462 SP100 MYO10 TEX19 ZSCAN26 HTR3C PLEKHS1 ALB ZNF518A C8A DUSP1 PLSCR4 NDUFA6 TNFAIP1 HCFC2
TRIM36 GJB1 C11orf86 DIPK2A SEC23A LINC02914 CAP2 SLC26A4 TCF7L1 KLHL32 ZNF566 HAL TTC7B DUSP18 H3-5 RPS20 CENPBD1P CTSC FAHD1 MKRN2 CHRNA7 ENOX2 CHRFAM7A RSAD2 ZNF213
NRK STRIP1 AKAP19 HSPB6 IGHMBP2 SCD5 PAPOLA ERCC4 BPHL SULT2A1 CHFR RACGAP1 CPSF7 MS4A4A CABLES1 TECRL CBFB PEX2 CEP44 DNAJB3P HOXB3 NSF IFIT5 NLRP8 TIPE3
PDE8A TMEM45B ARL13B KHK TMEM186 NHLRC2 RNASE4 XKR6 RFX3 ERVV-2 IRF2 SNX31 TMEM263 ADAM18 SLC16A7 ABCG2 ATP6V1E1 SIGLEC15 VEZF1 SRP14 ERBB3 NTRK2 PIGN GMEB1 KRT6B
GREB1 TANC1 PTPRO SLAMF7 TWNK SPOPL ADHFE1 TLR10 TXNDC8 CDHR5 LYLDT1 KIF5B LINC02874 NCAM1 EPX ZBTB33 MPL NOSTRIN LGI2 ZNF30 IL2RA FAM110C DPH6 CTSS GUCY1A1
EP400 PPP1R13L TRIM58 DRICH1 GNAZ DNAJC10 ZDHHC17 KIAA1328 FMO1 ELP1 SLC5A6 GP2 VSIG10L CCDC149 CNGB1 PPCDC ZNF180 LIFR NPC2 RIGI ITGA10 ZFYVE21 TRHDE CRHBP NFATC4
CD300LG ADAMTS5 HHAT ISM2 ZNF586 FNDC3B OTUD3 GLRX KIR2DS4 SLC35D3 ZNF577 KEAP1 RASGRP1 RGS21 RAI14 ENDOD1 STK3 ANKS1B KIR2DS2 STMP1 KIR2DS5 DMTN ZNF800 ENPEP RNF180
PIK3R5 RND3 ABCG1 SENP5 SNRNP48 CORO2B PPP4R3B SRD5A3 ZNF268 PRDX6 SCG3 PPP1R26 TPM1 DBNL CCR6 GPATCH4 ACSL6 EPM2A CDH3 CAP1 DDA1 HTR2B STPG4 MAGED2 FNDC9
SEMA6D NUP133 IFNLR1 RNF145 KCNH8 ARL17A IRS2 CARINH WDR26 KRTAP3-1 PLA2G4F PHKA1 CARF GGT6 ILDR1 PSMA5 DSEL CMPK1 PPARGC1A DYNC2H1 ARHGEF35 USP25 ZFP1 LINC03122 DISC1
MCM6 NMNAT1 BLOC1S3 ABHD5 TMEM165 ABHD2 OSCAR NKX3-1 USP48 PNPLA3 SLC60A1 TMEM252 HOXA11 SLC2A2 NIN GPR68 FAAP24 RPL13 CMTM3 SLC5A9 CACNA2D4 MYOZ3 IPO8 RPP30 TPGS2
KRT74 BKGD SART1 MDM2 POLE3 PLAA HMOX2 PAX1 MBTPS2 CCNY PARP9 TP63 UVSSA CRHR1 PSD4 INF2 PTDSS1 NEO1 LYRM4 ZCCHC3 XRRA1 CBX5 GREM2 ZKSCAN4 EFEMP1
MSTO1 KMT5B PDK3 GNB5 AK5 MID1IP1 ATMIN PTK2 INSR SEMA5A ARMH3 TDP1 PRR3 PRAF2 MUC7 CDCA4 UTS2B DMRTA2 PLCD4 ARFIP2 CNKSR2 GIMAP1 PACSIN1 LGALS8 C11orf21
FAM3C SQSTM1 ITGA1 TIRAP LDHAL6B

Link: http://www.targetscan.org/cgi-bin/targetscan/vert_70/targetscan.cgi?mirg=hsa-miR-512-3p
